CTCF (Homo sapiens): relations recorded in curated interaction databases

CTCF interacts with ABCE1 (BioGRID) [PMID 35271311]; ABT1 (BioGRID) [PMID 33961781]; ACIN1 (IntAct/BioGRID) [PMID 34591612]; ADARB1 (BioGRID) [PMID 33961781]; AGO2 (BioGRID) [PMID 28973861]; AIM2 (IntAct/BioGRID) [PMID 25665578]; AIMP1 (BioGRID) [PMID 35271311]; ALDH18A1 (BioGRID) [PMID 30459231]; AMELX (BIND) [PMID 15669143]; ANKRD28 (BioGRID) [PMID 35831314]; APOBEC3D (BioGRID) [PMID 33961781]; APP (IntAct/HPRD) [PMID 12099698, 32814053]; AR (BIND) [PMID 15669143]; ARF4 (BioGRID) [PMID 30459231]; ARHGAP4 (BIND) [PMID 15669143]; ARID1A (BioGRID) [PMID 30459231]; ATP2A2 (BioGRID) [PMID 30459231]; ATP5F1A (BioGRID) [PMID 30459231]; ATP5F1B (BioGRID) [PMID 30459231]; ATP5F1C (BioGRID) [PMID 30459231]; ATP6AP1 (BIND) [PMID 15669143]; AURKAIP1 (IntAct/BioGRID) [PMID 29568061]; AURKB (IntAct/BioGRID) [PMID 32707033]; BCR (IntAct/BioGRID) [PMID 32707033]; BMI1 (BioGRID) [PMID 24457600].
CTCF interacts with BMP15 (BIND) [PMID 15669143]; BRCC3 (BIND) [PMID 15669143]; BRD1 (BioGRID) [PMID 31753913]; BRD2 (BioGRID) [PMID 31753913]; BRD3 (BioGRID) [PMID 30554943]; BRD4 (BioGRID) [PMID 32416067]; CAND1 (IntAct/BioGRID) [PMID 21145461]; CAVIN2 (IntAct/BioGRID) [PMID 34591612]; CBX6 (BioGRID) [PMID 33961781]; CD9 (BioGRID) [PMID 35831314]; CDC20 (BioGRID) [PMID 35954396]; CDK19 (BioGRID) [PMID 22939629]; CELSR3 (BioGRID) [PMID 25113559]; CENPB (IntAct/BioGRID) [PMID 34591612]; CFTR (IntAct) [PMID 29924966]; CGAS (BioGRID) [PMID 30471916]; CHD1L (IntAct/BioGRID) [PMID 24725430]; CHD7 (BioGRID) [PMID 17603073]; CHD8 (IntAct/BioGRID) [PMID 16949368]; CHMP4B (IntAct/BioGRID) [PMID 26496610]; CIC (BioGRID) [PMID 29844126]; CITED1 (BIND) [PMID 15669143]; CKMT2 (BioGRID) [PMID 35271311]; CMBL (IntAct/BioGRID) [PMID 24981860]; CSNK2B (IntAct/BioGRID) [PMID 24981860].
CTCF interacts with CTAG1B (BIND) [PMID 15669143]; CUL3 (BioGRID) [PMID 35563538]; DAP3 (BioGRID) [PMID 35271311]; DBN1 (BioGRID) [PMID 30459231]; DCAF1 (IntAct/BioGRID) [PMID 34591612]; DDRGK1 (BioGRID) [PMID 32807901]; DDX17 (IntAct/BioGRID) [PMID 24725430, 30459231]; DDX21 (IntAct/BioGRID) [PMID 33961781, 34591612]; DDX27 (IntAct/BioGRID) [PMID 34591612]; DDX3X (BIND/BioGRID) [PMID 15669143, 30459231]; DDX5 (BioGRID) [PMID 30459231]; DGCR8 (IntAct/BioGRID) [PMID 28514442]; DHCR7 (BioGRID) [PMID 30459231]; DHX30 (BioGRID) [PMID 35271311]; DHX9 (BioGRID) [PMID 30459231, 35271311]; DKC1 (BIND) [PMID 15669143]; DNAJA1 (BioGRID) [PMID 35831314]; DNAJC21 (IntAct/BioGRID) [PMID 30021884]; DNAJC9 (IntAct/BioGRID) [PMID 34591612]; DNASE1L1 (BIND) [PMID 15669143]; DOT1L (BioGRID) [PMID 35850772]; EED (BioGRID) [PMID 24457600]; EEF1A2 (IntAct/BioGRID) [PMID 34591612]; EEF2 (BioGRID) [PMID 35271311]; EIF2S2 (BioGRID) [PMID 35271311].
CTCF interacts with EIF3A (BioGRID) [PMID 35271311]; EIF3B (BioGRID) [PMID 35271311]; EIF3CL (BioGRID) [PMID 35271311]; EIF3E (BioGRID) [PMID 35271311]; EIF3G (BioGRID) [PMID 35271311]; EIF3I (BioGRID) [PMID 35271311]; EIF3K (BioGRID) [PMID 35271311]; EIF3L (BioGRID) [PMID 35271311]; EIF3M (BioGRID) [PMID 35271311]; EIF4A1 (BioGRID) [PMID 30459231]; ELK1 (BIND) [PMID 15669143]; EMD (BIND) [PMID 15669143]; EN1 (IntAct/BioGRID) [PMID 35140242]; EP300 (BioGRID) [PMID 33196849]; ERH (IntAct/BioGRID) [PMID 24981860]; ESR1 (IntAct/BioGRID) [PMID 31527615]; ESR2 (BioGRID) [PMID 29509190]; EZH2 (BioGRID) [PMID 31917284]; FADS2 (BioGRID) [PMID 30459231]; FAF2 (BioGRID) [PMID 30459231]; FAM3A (BIND) [PMID 15669143]; FBL (IntAct/BioGRID) [PMID 26186194, 29568061, 30459231]; FBXW7 (BioGRID) [PMID 33658012]; FEV (IntAct/BioGRID) [PMID 35140242]; FGFBP1 (BioGRID) [PMID 33961781].
CTCF interacts with FLNA (BIND) [PMID 15669143]; FRMD6 (IntAct/BioGRID) [PMID 34591612]; FXR2 (IntAct/BioGRID) [PMID 34591612]; G6PD (BIND) [PMID 15669143]; GATA3 (IntAct/BioGRID) [PMID 35140242]; GDI1 (BIND) [PMID 15669143]; GLI4 (BioGRID) [PMID 33961781]; GNL3 (BioGRID) [PMID 35271311]; GOLGA4 (BioGRID) [PMID 35831314]; GPATCH8 (IntAct/BioGRID) [PMID 34591612]; GPS1 (BioGRID) [PMID 35831314]; GRIA3 (BIND) [PMID 15669143]; GTPBP4 (BioGRID) [PMID 35271311]; H1-1 (BioGRID) [PMID 26186194, 33961781]; H1-10 (BioGRID) [PMID 35271311]; H1-3 (BioGRID) [PMID 33961781]; H1-4 (IntAct/BioGRID) [PMID 28514442, 33961781]; H1-7 (BioGRID) [PMID 33961781]; H2AB2 (BioGRID) [PMID 33961781]; H2AB3 (BioGRID) [PMID 33961781]; H2AC11 (BioGRID) [PMID 33961781]; H2AC13 (BioGRID) [PMID 33961781]; H2AC15 (BioGRID) [PMID 33961781]; H2AC16 (BioGRID) [PMID 33961781]; H2AC17 (BioGRID) [PMID 33961781].
CTCF interacts with H2AC18 (HPRD) [PMID 14759373]; H2AC19 (HPRD) [PMID 14759373]; H2AC20 (BioGRID) [PMID 14759373, 33961781]; H2AC4 (BioGRID) [PMID 27248496, 33961781]; H2AC8 (BioGRID) [PMID 27248496, 33961781]; H2AX (IntAct/BioGRID) [PMID 28514442, 33961781]; H2AZ1 (BioGRID/HPRD) [PMID 14759373]; H2BC10 (BioGRID) [PMID 34079125]; H2BC4 (BioGRID) [PMID 34079125]; H2BC6 (BioGRID) [PMID 34079125]; H2BC7 (BioGRID) [PMID 34079125]; H2BC8 (BioGRID) [PMID 34079125]; H3C1 (IntAct/BioGRID) [PMID 29568061]; H3C10 (IntAct/BioGRID) [PMID 29568061]; H3C11 (IntAct/BioGRID) [PMID 29568061]; H3C12 (IntAct/BioGRID) [PMID 29568061]; H3C2 (IntAct/BioGRID) [PMID 29568061]; H3C3 (IntAct/BioGRID) [PMID 29568061]; H3C4 (IntAct/BioGRID) [PMID 29568061]; H3C6 (IntAct/BioGRID) [PMID 29568061]; H3C7 (IntAct/BioGRID) [PMID 29568061]; H3C8 (IntAct/BioGRID) [PMID 29568061]; H4C1 (BioGRID) [PMID 30804502]; H4C11 (BioGRID) [PMID 30804502]; H4C12 (BioGRID) [PMID 30804502].
CTCF interacts with H4C13 (BioGRID) [PMID 30804502]; H4C14 (BioGRID) [PMID 30804502]; H4C15 (BioGRID) [PMID 30804502]; H4C16 (BioGRID) [PMID 30804502]; H4C2 (BioGRID) [PMID 30804502]; H4C3 (BioGRID) [PMID 30804502]; H4C4 (BioGRID) [PMID 30804502]; H4C5 (BioGRID) [PMID 30804502]; H4C6 (BioGRID) [PMID 30804502]; H4C8 (BioGRID) [PMID 30804502]; H4C9 (BioGRID) [PMID 30804502]; HADHB (BioGRID) [PMID 35831314]; HDAC1 (BioGRID) [PMID 35831314]; HDLBP (IntAct/BioGRID) [PMID 24725430, 31917284]; HIRA (BioGRID) [PMID 23602572]; HMGB1 (HPRD) [PMID 11748221]; HMGB3 (BIND) [PMID 15669143]; HNRNPH1 (BioGRID) [PMID 30459231]; HNRNPM (IntAct/BioGRID) [PMID 30459231, 34591612]; HNRNPU (BioGRID) [PMID 30459231, 35954396]; HNRNPUL2 (IntAct/BioGRID) [PMID 34591612]; HOGA1 (BioGRID) [PMID 20404925]; HP1BP3 (IntAct/BioGRID) [PMID 34591612]; HSD17B12 (BioGRID) [PMID 30459231]; HSP90AB1 (BioGRID) [PMID 30459231].
CTCF interacts with HSPA5 (BioGRID) [PMID 30459231]; HSPA8 (BioGRID) [PMID 30459231]; HSPB9 (IntAct) [PMID 15503857]; HSPD1 (BioGRID) [PMID 30459231]; IARS1 (BioGRID) [PMID 35271311]; IFI16 (BioGRID) [PMID 25693804]; IKBKG (BIND) [PMID 15669143]; IL17B (BioGRID) [PMID 33961781]; ILF3 (IntAct/BioGRID) [PMID 34591612, 35271311]; IQGAP1 (BioGRID) [PMID 30459231]; IRAK1 (BIND) [PMID 15669143]; KANSL1 (BioGRID) [PMID 22939629]; KDM5B (IntAct) [PMID 24937458]; KHDRBS1 (BioGRID) [PMID 30459231]; KLF12 (IntAct/BioGRID) [PMID 35140242]; KLF15 (IntAct/BioGRID) [PMID 35140242]; KLF16 (IntAct/BioGRID) [PMID 35140242]; KLF8 (IntAct/BioGRID) [PMID 35140242]; KLF9 (IntAct/BioGRID) [PMID 35140242]; KPNA1 (BioGRID/HPRD) [PMID 14759373, 35831314]; KPNA2 (BioGRID) [PMID 14759373]; KPNA3 (BioGRID/HPRD) [PMID 14759373, 35831314]; KPNA4 (BioGRID) [PMID 14759373]; KRR1 (BioGRID) [PMID 33961781]; KRT18 (BioGRID) [PMID 30459231].
CTCF interacts with KTN1 (BioGRID) [PMID 35271311]; LARP1 (BioGRID) [PMID 35271311]; LARP7 (BioGRID) [PMID 29845934, 33961781]; LAS1L (BIND/BioGRID) [PMID 15669143, 35271311]; LATS2 (IntAct/BioGRID) [PMID 32707033]; LBR (BioGRID) [PMID 30459231]; LHX1 (IntAct/BioGRID) [PMID 35140242]; LHX2 (IntAct/BioGRID) [PMID 35140242]; LIN28A (IntAct/BioGRID) [PMID 33961781, 34816099]; LLPH (BioGRID) [PMID 33961781]; LMNA (BioGRID/HPRD) [PMID 14759373, 35831314]; LRRFIP1 (BioGRID) [PMID 35831314]; LUC7L3 (BioGRID) [PMID 35831314]; LYAR (BioGRID) [PMID 33961781]; MACROH2A1 (BioGRID) [PMID 28242625]; MAGEA12 (BIND) [PMID 15669143]; MAGEB2 (BioGRID) [PMID 33961781]; MAGEC2 (BIND) [PMID 15669143]; MAGED2 (BioGRID) [PMID 30459231]; MAP1B (BioGRID) [PMID 35831314]; MAPRE2 (BioGRID) [PMID 30459231]; MDC1 (BioGRID) [PMID 28973861]; MECP2 (BIND) [PMID 15669143]; MEN1 (BioGRID) [PMID 35850772]; MESP1 (BioGRID) [PMID 36413948].
CTCF interacts with MIER1 (BioGRID) [PMID 35831314]; MKI67 (IntAct/BioGRID) [PMID 26949251]; MNDA (IntAct/BioGRID) [PMID 25665578]; MRPL11 (IntAct/BioGRID) [PMID 34591612]; MRPS10 (BioGRID) [PMID 35271311]; MRPS15 (BioGRID) [PMID 33961781]; MRPS22 (IntAct/BioGRID) [PMID 34591612, 35271311]; MRPS27 (BioGRID) [PMID 33961781, 35271311]; MRPS28 (BioGRID) [PMID 35271311]; MRPS30 (BioGRID) [PMID 35271311]; MRPS34 (BioGRID) [PMID 33961781, 35271311]; MRPS35 (BioGRID) [PMID 35271311]; MRPS5 (IntAct/BioGRID) [PMID 34591612]; MRPS7 (BioGRID) [PMID 35271311]; MRPS9 (BioGRID) [PMID 35271311]; MT-ND4 (IntAct/BioGRID) [PMID 24725430]; MTCP1 (BIND) [PMID 15669143]; MTDH (BioGRID) [PMID 35271311]; MTMR1 (BIND) [PMID 15669143]; MYB (IntAct/BioGRID) [PMID 35140242]; MYBBP1A (IntAct/BioGRID) [PMID 33961781, 34591612]; MYC (BioGRID) [PMID 36424410]; MYCN (BioGRID) [PMID 35013218]; MYH10 (BioGRID) [PMID 30459231]; MYH9 (BioGRID) [PMID 30459231].
CTCF interacts with MYL6 (BioGRID) [PMID 30459231]; NAA40 (BioGRID) [PMID 33916271]; NCAPG (BioGRID) [PMID 35831314]; NCL (BioGRID) [PMID 19450526, 35271311]; NEIL1 (BioGRID) [PMID 33961781]; NEK7 (IntAct/BioGRID) [PMID 32707033]; NHLH1 (IntAct/BioGRID) [PMID 35140242]; NIFK (BioGRID) [PMID 33961781]; NKRF (BioGRID) [PMID 35271311]; NOM1 (IntAct/BioGRID) [PMID 34591612]; NONO (BioGRID) [PMID 30459231]; NOP53 (IntAct/BioGRID) [PMID 28514442]; NOP56 (IntAct/BioGRID) [PMID 34591612]; NPM1 (BioGRID/HPRD) [PMID 14759373, 19450526, 30459231, 33961781, 35271311, 35831314]; NPM3 (BioGRID) [PMID 35271311]; NUP43 (BioGRID) [PMID 37689310]; PA2G4 (BioGRID) [PMID 35271311]; PABPC1 (BioGRID) [PMID 35271311]; PABPC4 (BioGRID) [PMID 35271311]; PARP1 (BioGRID/HPRD) [PMID 14759373, 19450526, 20038529, 35013556, 35271311, 35831314]; PAX6 (IntAct/BioGRID) [PMID 35140242]; PCBP1 (BioGRID) [PMID 27684187]; PCGF1 (IntAct/BioGRID) [PMID 27505670]; PHAX (BioGRID) [PMID 35831314]; PHB2 (BioGRID) [PMID 30459231].
CTCF interacts with PKM (BioGRID) [PMID 30459231]; PLEKHA4 (BioGRID) [PMID 31091453]; POLA1 (BIND) [PMID 15669143]; POLR2A (BioGRID/HPRD) [PMID 12054881, 17210645, 21880767]; POLRMT (IntAct/BioGRID) [PMID 34591612]; POU5F1 (IntAct/DIP) [PMID 19536159]; PRC1 (BioGRID) [PMID 31586073]; PRDX4 (BIND) [PMID 15669143]; PRKDC (BioGRID) [PMID 30459231]; PRKN (BioGRID) [PMID 35509820]; PRKRA (BioGRID) [PMID 33961781]; PRR11 (IntAct/BioGRID) [PMID 26186194, 28514442]; PRSS3 (IntAct/BioGRID) [PMID 24981860]; PTCD3 (IntAct/BioGRID) [PMID 34591612, 35271311]; PTPN14 (IntAct/BioGRID) [PMID 34591612]; PUM3 (IntAct/BioGRID) [PMID 28514442, 33961781, 34591612]; PURA (IntAct/BioGRID) [PMID 34591612]; PURG (BioGRID) [PMID 33961781]; PYHIN1 (IntAct/BioGRID) [PMID 25665578, 28077445]; RAB5C (BioGRID) [PMID 30459231]; RACK1 (BioGRID) [PMID 30459231, 35271311]; RAD18 (BioGRID) [PMID 31076518]; RAD21 (IntAct/BioGRID) [PMID 18219272, 35954396]; RAD51 (BioGRID) [PMID 28973861]; RAF1 (BioGRID) [PMID 36244648].
CTCF interacts with RALA (IntAct/BioGRID) [PMID 24725430]; RALY (IntAct/BioGRID) [PMID 34591612]; RAN (BioGRID) [PMID 30459231]; RAP2C (BIND) [PMID 15669143]; RARA (BioGRID) [PMID 14759373, 19450526, 30459231, 33961781, 35271311, 35831314]; RBBP4 (BioGRID) [PMID 35831314]; RBBP7 (BioGRID) [PMID 35831314]; RBM19 (BioGRID) [PMID 33961781]; RBM4B (BioGRID) [PMID 33961781]; RHOU (BioGRID) [PMID 26598620]; RING1 (BioGRID) [PMID 36413948]; RNF113A (BioGRID) [PMID 35819319]; RNF151 (BioGRID) [PMID 33961781]; RNF4 (BioGRID) [PMID 29180619]; RPL10 (BIND/BioGRID) [PMID 15669143, 30459231, 33961781, 35271311]; RPL10A (IntAct/BioGRID) [PMID 34591612, 35271311]; RPL11 (BioGRID) [PMID 30459231, 33961781, 35271311]; RPL12 (BioGRID) [PMID 35271311]; RPL13 (BioGRID) [PMID 33961781, 35271311]; RPL13A (IntAct/BioGRID) [PMID 30459231, 33961781, 34591612, 35271311]; RPL14 (IntAct/BioGRID) [PMID 30459231, 33961781, 34591612, 35271311]; RPL15 (BioGRID) [PMID 30459231]; RPL17 (BioGRID) [PMID 30459231, 33961781, 35271311]; RPL18 (BioGRID) [PMID 35271311]; RPL18A (IntAct/BioGRID) [PMID 30459231, 33961781, 34591612].
CTCF interacts with RPL19 (BioGRID) [PMID 30459231, 33961781, 35271311]; RPL21 (BioGRID) [PMID 35271311]; RPL22 (BioGRID) [PMID 35271311]; RPL23 (BioGRID) [PMID 30459231]; RPL23A (BioGRID) [PMID 33961781, 35271311]; RPL24 (BioGRID) [PMID 35271311]; RPL26 (BioGRID) [PMID 30459231, 33961781]; RPL26L1 (BioGRID) [PMID 33961781, 35271311]; RPL27 (BioGRID) [PMID 30459231, 35271311]; RPL27A (BioGRID) [PMID 35271311]; RPL28 (BioGRID) [PMID 30459231, 33961781, 35271311]; RPL3 (BioGRID) [PMID 33961781, 35271311]; RPL30 (BioGRID) [PMID 33961781, 35271311]; RPL31 (IntAct/BioGRID) [PMID 24725430, 30459231, 33961781, 35271311]; RPL32 (BioGRID) [PMID 30459231, 35271311]; RPL34 (BioGRID) [PMID 30459231, 35271311]; RPL35 (BioGRID) [PMID 33961781, 35271311]; RPL35A (BioGRID) [PMID 30459231]; RPL36 (BioGRID) [PMID 35271311]; RPL36AL (BioGRID) [PMID 33961781]; RPL37A (BioGRID) [PMID 35271311]; RPL38 (BioGRID) [PMID 35271311]; RPL39 (BioGRID) [PMID 35271311]; RPL4 (BioGRID) [PMID 33961781, 35271311]; RPL5 (IntAct/BioGRID) [PMID 30459231, 34591612, 35271311].
CTCF interacts with RPL6 (BioGRID) [PMID 35271311]; RPL7 (IntAct/BioGRID) [PMID 34591612, 35271311]; RPL7A (BioGRID) [PMID 33961781, 35271311]; RPL8 (BioGRID) [PMID 33961781, 35271311]; RPL9 (BioGRID) [PMID 35271311]; RPL9P7 (BioGRID) [PMID 35271311]; RPL9P8 (BioGRID) [PMID 35271311]; RPLP0 (BioGRID) [PMID 33961781, 35271311]; RPLP1 (BioGRID) [PMID 35271311]; RPLP2 (BioGRID) [PMID 35271311]; RPN1 (BioGRID) [PMID 30459231]; RPN2 (BioGRID) [PMID 30459231]; RPS10 (BioGRID) [PMID 33961781]; RPS11 (BioGRID) [PMID 30459231, 35271311]; RPS12 (BioGRID) [PMID 35271311]; RPS13 (BioGRID) [PMID 30459231, 35271311]; RPS14 (BioGRID) [PMID 30459231, 35271311]; RPS15 (BioGRID) [PMID 35271311]; RPS15A (BioGRID) [PMID 30459231, 35271311]; RPS16 (BioGRID) [PMID 30459231, 33961781, 35271311]; RPS17 (BioGRID) [PMID 35271311]; RPS18 (BioGRID) [PMID 35271311]; RPS19 (BioGRID) [PMID 33961781, 35271311]; RPS2 (BioGRID) [PMID 30459231, 35271311]; RPS20 (BioGRID) [PMID 30459231, 35271311].
CTCF interacts with RPS21 (BioGRID) [PMID 35271311]; RPS23 (BioGRID) [PMID 30459231, 35271311]; RPS24 (BioGRID) [PMID 30459231, 35271311]; RPS25 (BioGRID) [PMID 35271311]; RPS26 (BioGRID) [PMID 30459231, 35271311]; RPS27 (BioGRID) [PMID 30459231, 35271311]; RPS27L (BioGRID) [PMID 35271311]; RPS28 (BioGRID) [PMID 35271311]; RPS29 (BioGRID) [PMID 35271311]; RPS3 (BioGRID) [PMID 30459231, 33961781, 35271311]; RPS3A (BioGRID) [PMID 30459231, 35271311, 35831314]; RPS4X (BioGRID) [PMID 30459231, 35271311]; RPS5 (BioGRID) [PMID 30459231, 35271311]; RPS6 (IntAct/BioGRID) [PMID 29568061, 33961781, 35271311]; RPS7 (BioGRID) [PMID 35271311]; RPS8 (BioGRID) [PMID 33961781, 35271311]; RPS9 (BioGRID) [PMID 30459231, 33961781, 35271311]; RPSA (BioGRID) [PMID 33961781, 35271311]; RPSA2 (BioGRID) [PMID 33961781]; RRP1B (IntAct/BioGRID) [PMID 30021884]; RUVBL1 (BioGRID) [PMID 35831314]; RXRA (BioGRID) [PMID 20404925]; SAP18 (IntAct/BioGRID) [PMID 34591612]; SATB2 (IntAct/BioGRID) [PMID 24981860]; SEC61A1 (BioGRID) [PMID 30459231].
CTCF interacts with SERBP1 (BioGRID) [PMID 35271311]; SERPINH1 (BioGRID) [PMID 30459231]; SET (BioGRID/HPRD) [PMID 14759373]; SETD1A (BioGRID) [PMID 31076518]; SFXN1 (BioGRID) [PMID 30459231]; SHMT2 (BioGRID) [PMID 30459231]; SIN3A (BioGRID) [PMID 10734189]; SIRT7 (BioGRID) [PMID 22586326]; SLC10A3 (BIND) [PMID 15669143]; SLC25A3 (BioGRID) [PMID 30459231]; SLC25A5 (BioGRID) [PMID 30459231]; SMAD3 (BioGRID/HPRD) [PMID 12099698, 20427289, 35831314]; SMAD4 (HPRD) [PMID 12099698]; SMARCA4 (BioGRID) [PMID 30459231]; SMC1A (IntAct/BioGRID) [PMID 18219272, 33196849]; SMC3 (BioGRID) [PMID 21880767]; SMC4 (BioGRID) [PMID 35831314]; SNRNP40 (BioGRID) [PMID 37689310]; SOX2 (IntAct/BioGRID) [PMID 35140242]; SP100 (BioGRID) [PMID 31753913]; SRP54 (BioGRID) [PMID 35271311]; SRP68 (BioGRID) [PMID 35271311]; SRP72 (BioGRID) [PMID 35271311]; SRPK1 (IntAct/BioGRID) [PMID 34591612]; SRPK2 (IntAct/BioGRID) [PMID 32707033].
CTCF interacts with SRSF1 (BioGRID) [PMID 33961781]; SRSF3 (BioGRID) [PMID 33961781]; SRSF4 (BioGRID) [PMID 33961781]; SRSF5 (BioGRID) [PMID 33961781]; SRSF6 (BioGRID) [PMID 33961781]; SRSF7 (BioGRID) [PMID 33961781]; SSR1 (BioGRID) [PMID 35271311]; STAG2 (BIND) [PMID 15669143]; STAU1 (IntAct/BioGRID) [PMID 34591612]; SURF4 (BioGRID) [PMID 30459231]; SURF6 (BioGRID) [PMID 33961781]; SUZ12 (BioGRID) [PMID 18662993, 21536749, 33196849]; SYK (IntAct/BioGRID) [PMID 32707033]; SYNCRIP (IntAct/BioGRID) [PMID 34591612]; SYTL5 (BIND) [PMID 15669143]; TAF3 (BioGRID) [PMID 21884934]; TAL1 (IntAct/BioGRID) [PMID 35140242]; TBL1X (BIND) [PMID 15669143]; TEAD1 (IntAct/BioGRID) [PMID 35140242]; TECR (BioGRID) [PMID 30459231]; TERF2IP (BioGRID) [PMID 34079125]; TFAP4 (IntAct/BioGRID) [PMID 19505873]; TGFB1 (HPRD) [PMID 12099698]; THAP3 (BioGRID) [PMID 33961781]; THOC2 (BIND) [PMID 15669143].
CTCF interacts with THRAP3 (BioGRID) [PMID 35831314]; THRB (BIND/HPRD) [PMID 10625678]; TIMP1 (BIND) [PMID 15669143]; TKTL1 (BIND) [PMID 15669143]; TMEM187 (BIND) [PMID 15669143]; TMEM33 (BioGRID) [PMID 30459231]; TNPO1 (BioGRID) [PMID 35831314]; TOP2A (IntAct/BioGRID/HPRD) [PMID 14759373, 34591612, 35831314]; TOP2B (BioGRID) [PMID 19450526]; TRAF2 (IntAct/BioGRID) [PMID 32296183]; TRIM25 (IntAct/BioGRID) [PMID 29117863, 34591612]; TRIM67 (BioGRID) [PMID 36215168]; TSR1 (BioGRID) [PMID 35831314]; TUFM (BioGRID) [PMID 30459231]; U2AF2 (BioGRID) [PMID 35831314]; USP15 (BioGRID) [PMID 35831314]; UTP23 (BioGRID) [PMID 33961781]; VARS1 (BioGRID) [PMID 35831314]; VDAC2 (BioGRID) [PMID 30459231]; VIRMA (BioGRID) [PMID 29507755]; XIAP (BIND) [PMID 15669143]; YBX1 (BIND/BioGRID/HPRD) [PMID 10906122]; YBX2 (BioGRID) [PMID 33961781]; YBX3 (IntAct/BioGRID) [PMID 34591612, 35831314]; YY1 (BioGRID) [PMID 17218270].
CTCF interacts with ZBTB2 (BioGRID) [PMID 33301849]; ZBTB33 (BioGRID) [PMID 16230345]; ZBTB48 (IntAct/BioGRID) [PMID 28514442]; ZC3H10 (BioGRID) [PMID 33961781]; ZC3H18 (IntAct/BioGRID) [PMID 34591612]; ZC3H3 (BioGRID) [PMID 33961781]; ZC3HAV1 (IntAct/BioGRID) [PMID 33961781, 34591612]; ZCRB1 (IntAct/BioGRID) [PMID 28514442, 33961781]; ZIC3 (BIND) [PMID 15669143]; ZMYM1 (IntAct/BioGRID) [PMID 34591612, 35271311]; ZMYM2 (BioGRID) [PMID 22939629]; ZMYM4 (IntAct/BioGRID) [PMID 25416956]; ZMYM6 (IntAct/BioGRID) [PMID 32296183]; ZNF2 (IntAct/BioGRID) [PMID 28514442]; ZNF326 (IntAct/BioGRID) [PMID 34591612]; ZNF346 (BioGRID) [PMID 33961781]; ZNF668 (BioGRID) [PMID 33961781]; ZRANB2 (IntAct/BioGRID) [PMID 24981860]; ZUP1 (BioGRID) [PMID 29576527].
CTCF is in a complex with H2AC18 (CORUM) [PMID 14759373]; H2AC19 (CORUM) [PMID 14759373]; H2AZ1 (CORUM) [PMID 14759373]; KPNA1 (CORUM) [PMID 14759373]; KPNA3 (CORUM) [PMID 14759373]; LMNA (CORUM) [PMID 14759373]; NPM1 (CORUM) [PMID 14759373]; PARP1 (CORUM) [PMID 14759373]; SET (CORUM) [PMID 14759373]; SMAD3 (CORUM) [PMID 12099698]; SMAD4 (CORUM) [PMID 12099698]; TOP2A (CORUM) [PMID 14759373].